impaired contractility of urinary bladder detrusor smooth muscle
Mus musculus, Mouse Genome Informatics, Mammalian Phenotype annotations of single-gene genotypes

inability or reduced ability of the detrusor smooth muscle of the urinary bladder to shorten or to develop increased tension voluntarily or involuntarily; stretching of the smooth muscle fibers by accumulation of urine in the bladder leads to nervous signaling giving the urge to urinate; contraction of the detrusor muscle leads to urination, via emptying of the urine contained in the bladder through the urethra and urine excretion

Identifier: MP:0000741
Synonyms: impaired contractility of detrusor muscle; impaired contractility of detrusor urinae muscle; impaired contractility of musculus detrusor
Parent terms: is a impaired smooth muscle contractility; is a abnormal urinary bladder physiology

Genes whose perturbation gives this phenotype (4):
- Slc3a1 (solute carrier family 3, member 1): Slc3a1<tm1Jat>/Slc3a1<tm1Jat> PMID:19484501
- Chrm3 (cholinergic receptor, muscarinic 3, cardiac): Chrm3<tm1Mmt>/Chrm3<tm1Mmt> PMID:10944224
- Cavin1 (caveolae associated 1): Cavin1<tm1Pfp>/Cavin1<tm1Pfp> PMID:22643325
- Myh11 (myosin, heavy polypeptide 11, smooth muscle): Myh11<tm1Bdr>/Myh11<tm1Bdr> PMID:10854329
